Glycosphingolipid metabolism
Homo sapiens, Harmonizome dataset WikiPathways Pathways 2024

Link: https://www.wikipathways.org/pathways/WP5292.html
Set type: pathway
Association: protein-pathway associations from curated pathways
Measurement: association by literature curation

Genes (21):
- GBA2 (glucosylceramidase beta 2)
- GALC (galactosylceramidase)
- B4GALT4 (beta-1,4-galactosyltransferase 4)
- GLA (galactosidase alpha)
- GBA1 (glucosylceramidase beta 1)
- B3GALT1 (beta-1,3-galactosyltransferase 1)
- B4GALT5 (beta-1,4-galactosyltransferase 5)
- UGCG (UDP-glucose ceramide glucosyltransferase)
- UGT8 (UDP glycosyltransferase 8)
- NEU3 (neuraminidase 3)
- B3GNT5 (UDP-GlcNAc:betaGal beta-1,3-N-acetylglucosaminyltransferase 5)
- B3GALT2 (beta-1,3-galactosyltransferase 2)
- B4GALT6 (beta-1,4-galactosyltransferase 6)
- B4GALT3 (beta-1,4-galactosyltransferase 3)
- ARSA (arylsulfatase A)
- GAL3ST1 (galactose-3-O-sulfotransferase 1)
- B4GALNT1 (beta-1,4-N-acetyl-galactosaminyltransferase 1)
- NEU4 (neuraminidase 4)
- A3GALT2 (alpha 1,3-galactosyltransferase 2)
- A4GALT (alpha 1,4-galactosyltransferase (P1PK blood group))
- ST3GAL5 (ST3 beta-galactoside alpha-2,3-sialyltransferase 5)
